microRNA set: PCGF6
Species: Homo sapiens
Database: miEAA, NPInter mature

microRNAs (38):
- hsa-miR-616-3p
- hsa-miR-670-3p
- hsa-miR-628-3p
- hsa-miR-513a-3p
- hsa-miR-194-5p
- hsa-miR-548u
- hsa-miR-1322
- hsa-miR-129-2-3p
- hsa-miR-382-3p
- hsa-miR-942-5p
- hsa-miR-604
- hsa-miR-590-3p
- hsa-miR-892b
- hsa-miR-526b-3p
- hsa-miR-515-3p
- hsa-miR-3163
- hsa-miR-3148
- hsa-miR-4319
- hsa-miR-340-3p
- hsa-miR-141-3p
- hsa-miR-125a-3p
- hsa-miR-647
- hsa-miR-4272
- hsa-miR-125b-1-3p
- hsa-miR-539-5p
- hsa-miR-2278
- hsa-miR-373-3p
- hsa-miR-17-3p
- hsa-miR-3074-3p
- hsa-miR-4282
- hsa-miR-888-3p
- hsa-miR-519e-3p
- hsa-miR-335-3p
- hsa-miR-1236-3p
- hsa-miR-10a-3p
- hsa-miR-802
- hsa-miR-586
- hsa-miR-331-3p
